WAY-629195
Homo sapiens, Probes & Drugs

Targets (4):
- ALDH1A1 (aldehyde dehydrogenase 1 family member A1): biochemical pActivity 4.4
- HPGD (15-hydroxyprostaglandin dehydrogenase): biochemical pActivity 4.85
- HSD17B10 (hydroxysteroid 17-beta dehydrogenase 10): biochemical pActivity 4.5
- KDM4E (lysine demethylase 4E): biochemical pActivity 4.45
